regulation of release of sequestered calcium ion into cytosol
Caenorhabditis elegans, Gene Ontology annotations

Any process that modulates the frequency, rate or extent of the release into the cytosolic compartment of calcium ions sequestered in the endoplasmic reticulum or mitochondria.

Identifier: GO:0051279
Synonyms: regulation of calcium ion (Ca2+) mobilization; regulation of calcium mobilization; regulation of cytoplasmic release of sequestered calcium ion (Ca2+); regulation of cytoplasmic release of stored calcium ion (Ca2+); regulation of release of stored calcium ion (Ca2+) into cytoplasm; regulation of release of stored calcium ion (Ca2+) into cytosol
Parent terms: is a regulation of calcium ion transmembrane transport
Regulates: regulates release of sequestered calcium ion into cytosol
Child terms with annotated genes: regulation of release of sequestered calcium ion into cytosol by sarcoplasmic reticulum (2)
Aspect: biological process
Evidence codes: IBA biological aspect of ancestor

Genes annotated directly (1):
- csq-1 (Calsequestrin): involved in, IBA

Further genes annotated to more specific terms (2):
fkb-2, fkb-8
